# CCAGUAC

Organism: Homo sapiens
Source: miEAA, miRBase Seed family mature

microRNAs (2):
hsa-miR-4712-5p, hsa-miR-770-5p
